Transcription factor: GZF3 (Gzf3p)
Organism: Saccharomyces cerevisiae
Source: TFLink, small- and large-scale evidence

Targets (409):
YIP3, SNZ1, MEP2, TPN1, CPA1, FCY21, TIF11, SUB1, PAH1, MNN4, POL32, FRE7, AIM32, AMS1, MAL12, FDH1, FYV4, TPO2, MFT1, SSA1, TRM2, MSS11, ATP25, COX19, MSR1,
QCR6, RNH202, GEX2, ARO9, LDB19, GCV1, GPP2, ANS1, HSP31, RAD5, DDR48, GUD1, KOG1, SSU1, WSC4, PDR16, MAG1, AGA1, THI72, AQR1, MEP1, TOS8, SCW11, ZRT1, BPT1,
ARG7, SEC8, TRS65, CSM1, YRF1-1, BDS1, SWI1, AGP1, TDA3, GEP3, SSE1, CLB1, AMD2, RAD16, PUT1, THI80, SSE2, ATG4, ARG4, PAU14, STP4, UTP30, SFG1, NUT2, MNN1,
ISW2, BIM1, DUR3, SUL1, HTZ1, SKG6, DUR1, SWH1, MSA2, ERP5, PUG1, AGA2, RDS1, HOS2, TPO4, YRF1-2, VBA5, AAH1, DSE2, ULP1, GSP1, MET1, FSH1, PRE1, DAL3,
ISR1, PDC5, FET4, ERT1, YRF1-5, AIM20, LYS1, NPR1, SPL2, GAP1, SAP30, ZIP2, MAK32, MVP1, MSS1, SUC2, LTV1, SHE10, SPS100, MSN1, GPH1, GOR1, REI1, PDC1, CWC25,
GDB1, SSA2, GAT3, HTB1, ATP15, ERG10, PDR12, AIM34, CDC20, HOR7, CUZ1, SUL2, URA1, DML1, PAU22, PCL2, SPI1, PRY3, PTK1, DFG16, ECM2, SYF1, CSI2, SFH5, NEJ1,
PCL5, CIN5, CHS2, HXT11, NET1, SOR2, GSC2, PKH2, HMLALPHA2, BNA3, DSE4, SNO1, TYR1, YHB1, NOT3, CDC21, DCG1, PUF2, DEG1, GZF3, FZF1, RCR1, GPP1, YVC1, GTT3,
NRG1, CPS1, TOS4, SPO14, DSE1, ADE6, FMC1, GPX2, BUL1, FAF1, PET18, ERS1, MMT1, HSP42, ISU1, RDI1, WBP1, RGM1, RIM9, ACO1, ERR1, CPA2, NRG2, YRF1-6, NOP16,
SSA4, MEP3, SIP18, GPI13, ARG1, YJR084W, ARO10, YIG1, GIS1, GPT2, HOF1, GUP2, RNP1, RFA2, BCK1, HIS4, HIS3, ATR1, LYS2, IRC15, FUS1, HHF1, PAU17, SED1, AFI1,
CCW12, PMT6, SLM4, ZWF1, ICY1, HIS5, SSL2, GAS3, DAL7, ERG26, PHM6, PRE5, YRF1-3, STR2, MCH5, ENP1, PCL10, MIC27, FMP48, PCL1, SUR7, KRE29, IME2, IME1, ERG9,
LIN1, HXT1, MDH2, ZIM17, TRM9, CPR3, CUS1, CYC1, SVL3, BCH1, LYS9, HRT3, IZH3, MRPL44, HMI1, VFA1, PHM8, AFR1, AAD3, VIK1, YOX1, ICT1, ALK1, HTB2, ECL1,
SCD6, YAT2, STI1, PHO5, ACO2, HSP12, MLP2, GLE2, RTC2, MIG3, CCC1, CLN1, TVP23, YGP1, DAL4, FRE3, THI7, PHO3, LRP1, FIR1, CIT2, AVT4, SRP40, ASH1, RTC3,
HTA1, VID24, AMN1, ENB1, DLD1, ECM13, CYT1, MEF1, SWC4, MOT2, AMD1, NOP8, ECM5, NEM1, THI21, SVS1, ATX1, FIG2, PET191, MIX17, URA4, PXL1, DAL5, RSC6, STE4,
HHT1, DAL1, BSC1, HMRA2, HMLALPHA1, ALP1, TIS11, NNF1, MATALPHA1, UBX3, UGA4, RRN11, RSM10, ARG3, SAM35, ILV3, RRP5, SWP82, MRPL24, FUS3, ADH7, HPA3, FUI1, CRP1, SSY1,
SRL1, GAT1, DAL2, BTN2, ENA1, CWP1, IRC7, YFH7, STL1, RRD1, HSP26, SPC24, DAL80, PUB1, ALG5, ILV5, PHO8, PSA1, SGO1, IZH4, SUE1, ECM9, IPK1, GCV2, OLE1,
HPA2, RGS2, YBT1, MATALPHA2, PRM1, ITC1, HOT13, NTE1, YHP1, FYV7, AGE1, MGT1, PHO12, SRO9, MMP1, IZH2, BUD9, VTC3, SSO1, SIW14, GYL1, PSF2, PSY2, PHO11, FUR1,
THI73, RRN6, SHM2, MSC6, BCD1, RIB4, RMR1, PRM5, PRE3
